Organism: Mus musculus
Source: miEAA, GO Annotations indirect mature

microRNAs (4):
mmu-miR-411-5p, mmu-miR-299a-3p, mmu-miR-770-3p, mmu-miR-590-3p

microRNA set: vesicle-mediated cholesterol transport (GO:0090119)
